GABA(A) receptor rho3 (GABRR3)
Therapeutic Target Database, literature-reported target

Gene: GABRR3
Synonyms: Gamma-aminobutyric acid receptor subunit rho-3; GABA(C) receptor3; GABA(A) receptor subunit rho-3
Function: GABA, the major inhibitory neurotransmitter in the vertebrate brain, mediates neuronal inhibition by binding to the GABA/benzodiazepine receptor and opening an integral chloride channel.

Drugs by highest clinical status
Investigative: trans-3-ACPBPA (antagonist); cis-3-ACPBPA (antagonist); 5-Me-IAA (agonist); aza-THIP (antagonist); TPMPA (antagonist); (+/-)-cis-2-CAMP (agonist); piperidine-4-sulphonic acid (antagonist); isonipecotic acid (antagonist); TBPS (blocker (channel blocker))
